TRPV2
Homo sapiens, miEAA, miRTarBase mature

microRNAs (109):
hsa-miR-1207-5p, hsa-miR-1224-3p, hsa-miR-1245a, hsa-miR-125a-3p, hsa-miR-1277-5p, hsa-miR-1324, hsa-miR-138-2-3p, hsa-miR-141-5p, hsa-miR-150-5p, hsa-miR-186-3p, hsa-miR-192-3p, hsa-miR-193b-5p, hsa-miR-197-3p, hsa-miR-202-5p, hsa-miR-205-3p, hsa-miR-223-3p, hsa-miR-3127-5p, hsa-miR-3128, hsa-miR-3136-5p, hsa-miR-3170, hsa-miR-3186-3p, hsa-miR-3194-5p, hsa-miR-337-3p, hsa-miR-34a-5p, hsa-miR-34c-5p,
hsa-miR-3529-5p, hsa-miR-3606-5p, hsa-miR-3665, hsa-miR-3674, hsa-miR-379-5p, hsa-miR-382-5p, hsa-miR-3918, hsa-miR-3924, hsa-miR-3934-5p, hsa-miR-4256, hsa-miR-4433a-3p, hsa-miR-4436b-3p, hsa-miR-4439, hsa-miR-4451, hsa-miR-4464, hsa-miR-449a, hsa-miR-449b-5p, hsa-miR-4508, hsa-miR-4524b-3p, hsa-miR-455-5p, hsa-miR-4632-5p, hsa-miR-4650-3p, hsa-miR-4666a-5p, hsa-miR-4720-5p, hsa-miR-4722-5p,
hsa-miR-4731-3p, hsa-miR-4732-5p, hsa-miR-4748, hsa-miR-4763-3p, hsa-miR-4767, hsa-miR-4777-5p, hsa-miR-4799-3p, hsa-miR-4801, hsa-miR-495-5p, hsa-miR-5002-3p, hsa-miR-5087, hsa-miR-5088-5p, hsa-miR-5092, hsa-miR-518d-5p, hsa-miR-518e-5p, hsa-miR-518f-5p, hsa-miR-519a-5p, hsa-miR-519b-5p, hsa-miR-519c-5p, hsa-miR-520c-5p, hsa-miR-522-5p, hsa-miR-523-5p, hsa-miR-526a-5p, hsa-miR-548aa, hsa-miR-548ap-3p,
hsa-miR-548au-3p, hsa-miR-548t-3p, hsa-miR-5580-3p, hsa-miR-5588-5p, hsa-miR-6132, hsa-miR-627-3p, hsa-miR-640, hsa-miR-6499-5p, hsa-miR-6501-5p, hsa-miR-6508-5p, hsa-miR-657, hsa-miR-6721-5p, hsa-miR-6735-5p, hsa-miR-6778-3p, hsa-miR-6801-5p, hsa-miR-6819-3p, hsa-miR-6832-5p, hsa-miR-6836-5p, hsa-miR-6841-5p, hsa-miR-6855-5p, hsa-miR-6868-5p, hsa-miR-6877-3p, hsa-miR-6879-5p, hsa-miR-6890-5p, hsa-miR-760,
hsa-miR-764, hsa-miR-7843-5p, hsa-miR-8062, hsa-miR-8067, hsa-miR-8068, hsa-miR-8079, hsa-miR-921, hsa-miR-935, hsa-miR-943
